Organism: Drosophila melanogaster
Source: FlyEnrichr library GO Biological Process GeneRIF
Set type: genes linked to the term through PubMed papers that mention both

Genes (13):
- Arp1 (Actin-related protein 1)
- DCTN1-p150 (Dynactin 1, p150 subunit)
- DCTN2-p50 (Dynactin 2, p50 subunit)
- dia (diaphanous)
- Doa (Darkener of apricot)
- eEF1gamma (eukaryotic translation elongation factor 1 gamma)
- Egfr (Epidermal growth factor receptor)
- grk (gurken)
- halo (halo)
- Khc (Kinesin heavy chain)
- milt (milton)
- sktl (skittles)
- Syx1A (Syntaxin 1A)

Gene list: organelle transport along microtubule (GO:0072384)
